Pseudomonas savastanoi pv. phaseolicola: curated Gene Ontology annotations
Source: UniProt-GOA
Evidence codes: EXP inferred from experiment; TAS traceable author statement

levansucrase activity (molecular function, GO:0050053)
- lsc (Levansucrase Lsc): enables, EXP PMID:9726857

peptidase activity (molecular function, GO:0008233)
- avrPph3 (Cysteine protease avirulence protein AvrPphB): enables, TAS PMID:22331412

cytoplasm (cellular component, GO:0005737)
- sctN (Type 3 secretion system ATPase): located in, EXP PMID:12734178
